TAL1 (TAL bHLH transcription factor 1, erythroid differentiation factor) (part 7 of 10)
Homo sapiens, GTRD 20.06

Method: at least one ChIP-seq meta-cluster of the factor in the promoter, -1000 to +100 bp from the transcription start site

Bound genes, continued:
CCDC71L, ENSG00000253422, ARPC1B, AIF1L, AC010201.1, ENSG00000231533, CD151, ENSG00000120341, AP001615.1, NUFIP1, PLAUR, DNASE1, SEPTIN7P1, EEF1A2, PALS1, RASEF, GARIN1B, RN7SL239P, SCARNA16, ENSG00000230155, ENSG00000267740, ENSG00000227398, ANKRD26, CCDC158, IGLV3-22,
ZHX2, ENSG00000280373, CKAP2L, TMEM198, ARHGEF28, ENSG00000227742, ENSG00000250039, ENSG00000235819, ENSG00000271980, RBL2, ENSG00000244300, RNY1P15, CTDSPL2, ENSG00000272459, LOC101928009, AL392086.1, MRPS7, ENSG00000229758, MTF1, PRR23B, OGG1, USP1, RDH14, LINC01100, LOC124903418,
RAD51B, ATP5F1E, ENSG00000263958, LINC00960, ENSG00000260443, HSPB9, LOC105376944, AC092802.2, CMTM2, LINC01339, ENSG00000279812, ATP1A1, ATP5ME, JMJD4P1, ENSG00000265136, ENSG00000230138, DPEP2, THRB, TSPAN10, NECTIN3, ULK3, RNU6-652P, ANKRD34B, ENSG00000261220, SMR3B,
SCN3A, ENSG00000283355, AC007327.2, ELK3, ENSG00000223478, CCDC51, NSUN6, LCE3E, HECW1-IT1, PLEKHD1, AC091564.3, NAMPTP1, CSGALNACT1, ZNF551, AL138760.1, AP003117.1, BAALC, ENSG00000227621, SUB1, ACAD9, SLC66A2P2, MIR661, IFI27L1, MIOS, ENSG00000272410,
TRERF1, ANKRD11, IER3IP1, WDR27, SYF2, SLC25A23, C5orf63, SFR1, IARS2P1, AC000067.1, ANGEL1, SMYD3, POLA1, TMEM123-DT, LENG1, PTK2B, TAF5L, H1-5, ZNF280B, MPZ, LOC101060021, SYCP3, MAMLD1, RELT, NAA40,
STBD1, AC011484.1, TUBD1, MCM10, APLP2, SLC39A5, RNU6-1338P, PLEC, TTC29, AF186192.3, SETD9, AC103724.3, NANOS1, RRP1, SRPK2P1, AC044849.1, ENSG00000186448, CORO2A, TRIML2, ENSG00000257126, ENSG00000283233, UTP14A, ENSG00000271119, TRIM28, RPS20P25,
ZNF517, GVINP2, ENSG00000260281, GCLC, MACROD1, TRIM25, ITPRIPL2, BICD2, PIK3C2B, VRTN, MIMT1, EHMT2, PRDM6, ENSG00000260669, RNU6-988P, SNAPIN, RORC, CMARR, ODF2L, AL513412.1, AP003396.3, PIK3R1, ERH, VTRNA2-1, LINC01699,
CTSH, MIR124-2, LMO3, MTG1, DLEC1, TSPYL1, AC078778.1, MTMR14, NKX6-3, DCHS1, ZNF440, DNAH7, SNORD6, OR7E94P, HSPA12A, ENSG00000233547, LINC01016, XRCC1, RNU1-62P, FAM110B, LINC01756, OR4K17, ENSG00000259242, AC015912.3, TRPC6P5,
LDC1P, ENSG00000213137, USP8, ZFP62, ENSG00000271173, PEX11B, ZNF234, ANG, PRSS8, ENSG00000231884, RPS7, AC073257.2, C1QL3, TAF4B, EFL1, AC092068.1, ENSG00000178636, PRIM1, APBB3, ENSG00000248173, H2AC16, PHLPP2, MIR199A1, MTCYBP34, ENSG00000264148,
CADM4, PMS2CL, ENSG00000225760, TMEM254, NR1H2, SIM2, ENSG00000233723, CDK6-AS1, TMEM204, NCLN, LINC01549, UBQLN4, ZNF408, ENSG00000251309, MEDAG, AC125603.3, RIMS2, ANKRD12, UPP1, MARK2P12, SRMS, FAHD2A, SAMD11, NQO1, ZKSCAN7,
AL133268.3, PPP1CB, ATXN1, MTA1, TEX9, NDUFAF6, SEC61G-DT, SLC9A2, BAHCC1, SHMT1, SELP, ZBTB41, ENC1, H1-9P, EFNA1, AL807752.5, MIR383, RICTOR, MIR3202-1, TRIM33, ZER1, AC005920.1, ZNRD2, CATSPERZ, PLEKHA8,
E2F1, HDGF, VGLL3, GRHL2, CFAP418, MTCO2P5, ATP1B1, SNUPN, ENSG00000258615, CCN2, TGFBR3L, RNU4-51P, FTSJ3, OSBPL3, AC105429.1, PARPBP, MIRLET7IHG, MYO6, TRPM1, SLC6A9, AC083841.3, ENSG00000232706, PEX7, LINC01414, FAM180B,
PAAF1, AC007283.1, WDR45, LOC124902824, AC245427.1, GALP, LOC101928893, MIR5087, ENSG00000260285, MACROH2A1, TBX2, AC106732.1, MYBPHL, CCL23, ANKRD27, DMRT1, AL096828.3, TMEM106B, ENSG00000219806, LINC02331, ENSG00000233847, MIR6127, AC079015.1, NKAIN1, GRAMD1C,
ACTN1, MIR4458HG, WDR35, RNF152, ENSG00000228201, AC009097.4, PAN2, AC006205.1, MIR8055, CHKA, ELAVL1, RN7SL749P, ENSG00000267797, ENSG00000223546, CD27, RN7SKP175, ENSG00000270799, ANKHD1, RBMY2TP, PRIMA1, R3HDM1, TBXA2R, SASH1, CNOT3, DNAJC27-AS1,
STOML3, DECR2, AL136298.1, ENSG00000253893, RPA1, GNA15, RIBC1, ANKS6, PUS10, LOC100419512, PKN3, ARHGAP31-AS1, TBCB, ZNF594, TCP11L1, MIR6888, OCRL, SSU72, PLEKHM2, AC008622.2, TAF8, PSMD6, AL592464.2, ENSG00000256073, AL139807.1,
ACKR3, ENSG00000254779, PEAK3, EGLN1, ENSG00000271509, EIF3D, LINC02709, PIGS, ENSG00000263963, ATP6V0A1, ROBO2, MIR184, RN7SL231P, CDH9, KLHL6-AS1, ENSG00000258325, RN7SL415P, ENSG00000275071, SYCP1, ENSG00000266718, INIP, ASB16, AP000911.1, MMP9, BNIP2,
ENSG00000267144, PLEKHA3, MTRR, CNNM2, CLCN7, RNVU1-14, ENSG00000220347, MIR5691, EIF4A3, STAT6, TAF3, ENSG00000238225, RNU6-975P, ENSG00000279658, LRRC14B, GALNT9, ENSG00000262633, AC104653.2, ENSG00000261553, AC004817.3, RBM42, RNF6, ZBTB35, FAM13C, ZNF500,
PMS2, LINC00877, MAPK4, NSD3, PDE7A, VSNL1, CYP2J2, PCYOX1, ENSG00000268061, RPL27AP5, LRCH3, ERICH3, PIDD1, BUD13, ALKBH3-AS1, ZNF708, ENSG00000224897, ENSG00000261779, AL157392.3, ACTR6P1, PCED1B-AS1, ZNF892, MTND2P28, CXXC5, EIF3J-DT,
ENSG00000265313, ENSG00000280024, FAM222A, DIP2A, TOX, HPS1, AC005726.1, ORAI2, AC127496.3, ENSG00000257599, MICB, ENSG00000239552, DEPDC1, LOC100533643, FER1L6-AS2, EPC2, F2R, AC022730.3, EIF4ENIF1, LOC107985532, TEX30, AL450990.1, SAP18P3, LILRA2, SH3BGR,
CARHSP1-DT, FLJ20712, ENSG00000211513, ENSG00000218350, GAPDH, RNA5SP397, TNFSF9, CEP170B, DPM1, AP001025.1, ENSG00000279104, FHIP1A, DELEC1, PPP1R1B, RPS29, RPL36P7, NFRKB, AC090630.1, SOAT2, ENSG00000227271, MIR34C, CHRD, ARL10, RPL6P25, ERICH6B,
KY, RAB11FIP5, ENSG00000278667, SH3D19, AC093074.1, GNMT, TBC1D20, ENSG00000255330, MEIG1, POLR2I, ENSG00000257323, MYO1B-AS1, ENSG00000280403, ENSG00000225138, PPP2R5A, SPEF2, CNOT2, NIP7, AC004832.5, RNU4-34P, CABP1, AC010976.1, IHO1, ZNF264, PSMB8-AS1,
PTPRU, NDUFC2-KCTD14, BAZ2A, TSSC2, PPP1R2, AC010997.3, LFNG, RNU6-158P, SAP30L-AS1, AL162171.1, ACSL6-AS1, ENSG00000213297, SERTAD1, CYB561D1, ZNF511-PRAP1, MIR4299, LOC124904411, LZTFL1, AC093152.1, RORA-AS2, LOC100507053, COA1, TMEM178B, TTPA, AC026202.2,
ENSG00000249149, ENSG00000272078, ENSG00000272933, THUMPD3, ENSG00000250103, ENSG00000279114, CCDC137P1, VWDE, SLC9A3P2, LINC01641, ENSG00000248517, LOC124900399, ENSG00000227227, LINC00539, ZNF470-DT, GGN, CCL4L2, EME2, ENSG00000244649, ASAP3, COQ10A, RAB3A, SUSD6, SMIM31, CDK5,
RPS20, WFIKKN2, COPS6, RN7SKP44, NDUFA9, SPP1, KIAA1671-AS1, OLAH, ENSG00000257998, ENSG00000248613, NUFIP2, DDOST, KLHL22, CHMP6, ENSG00000273484, DOK2, UNC119, ENSG00000267314, ENSG00000263648, MAF, ALG1, ZNF143-AS1, ENSG00000214826, ZNF428, SCD,
AC239799.1, NDUFV1-DT, ENSG00000227946, AL445645.1, GALNT1, AQP7, RPS15AP6, ALDH16A1, KIAA0319L, AL358473.1, ZG16B, CITED2, ANKRD20A5P, ENSG00000248475, ENSG00000277143, ENSG00000243915, PDE1C, LINC02471, ARMH4, ACOT8, LINC01126, ENSG00000270177, NPAS4, LINC01833, DNM3,
ARMCX3, CYFIP1, ENSG00000241043, ENSG00000242527, AC074344.2, LOC124900202, SPEF1, ZNF488, SNORA74B, EFR3A, ENSG00000266373, CASP4, ENSG00000256902, MIR3163, ENSG00000231758, SH3BP1, ENSG00000204528, MC3R, EXO5, AC005785.1, BTG1, ABLIM2, CLEC2D, ENTPD6, AC004461.2,
SLC6A17-AS1, ATP2C2, AP001062.3, ENSG00000240429, KBTBD6-DT, SNORD3J, ENSG00000174403, CDIPTOSP, CLDN1, NFKB1, LINC00996, ENSG00000250169, BMS1P17, GAL3ST4, DNAJC25-GNG10, LINC02017, TEAD3, PIK3R6, NAA50P2, ENSG00000259905, TJP2, KIF5A, ENSG00000225580, ENSG00000259943, SNX31,
TRIM50, CACNG6, ECEL1, MIR4736, CCN5, PIN1, AC092634.4, ZDHHC17, GPR78, FAM227A, ENSG00000231445, SLC39A1, TFR2, ENSG00000227710, ENSG00000223741, GRHL1, PPP2CB, AL645608.2, FBP2, RNU2-2, RNU6-522P, ENSG00000279394, SPA17, CSNK1G1, RPS6P12,
TRBV7-3, ZEB2-AS1, EP400, ENSG00000251405, ENSG00000227036, AC068831.6, THBS1, KPNA2, ZBTB1, AL450327.1, MIR132, SLK, RN7SL653P, GCH1, PTENP1, ENSG00000279610, ENSG00000249786, ENSG00000279908, RAB2B, UBE2G1, NHERF2, ZNF17, MRFAP1L2, LINC00910, PDE4B,
TESMIN, DIMT1, UQCC6, TAF15, ENSG00000231276, PRR9, FOXM1, ENSG00000257402, KLF7, RHAG, IGLVV-58, ENSG00000260156, ENSG00000231466, LINC01587, CACNA1H, STAT5A, TAF2, GPR158, GUSBP11, WBP4, GZMB, DGCR8, JOSD2, SEPTIN7P13, ECM2,
PARP16, ENSG00000230271, PYCR1, ATAD5, SEPTIN8, LINC01487, RNU4-73P, EBLN1, ECRG4, GPR161, LOC101928894, TAF1A-AS1, ENSG00000218561, CCDC88C, FLAD1, ENSG00000251234, CD5L, GAS2L1, STAU1, MAPK6, ATP6V0CP3, AMIGO2, C1orf220, STX5-DT, ENSG00000277072,
ENSG00000215477, TMEM183A, LOC101927727, AC017083.1, BRD7P1, ENSG00000224647, RSRC1, ENSG00000273184, MAST2, ATP6V0A2, AC027796.1, AL360268.1, AC019209.2, AL109935.1, DHRS4L2, STRN3, ST7-OT4, ENSG00000267121, AC006483.2, FGD2, LONRF1, ZNF256, RN7SKP92, WHAMMP4, FKBP9,
USP7P1, P2RY2, UTRN, ENSG00000259347, LINC01116, FUT4, ENSG00000220157, FZD9, SLC25A26, ENSG00000122043, VPS45, LPCAT1, NOG, COLGALT1, CHMP7, IDH3B, PARP12, MKLN1, RUBCN, RILP, ZMYM3, HNF4G, AKR1C1, LINC01607, KRTAP12-4,
AP000915.1, ENSG00000231859, RP9, HTR7, RNU4-28P, GCLM, SNORD20, NDUFA7, CYYR1, PTGIR, AC246787.2, ANKRD18B, SYPL1P2, ENSG00000234999, VSIG10L, TEAD2, AC005549.1, TRMT2B, FZD3, ENSG00000270914, ENSG00000234932, GIMAP1, CNTRL, KCNQ4, GABRA5,
ZFAND2A, ADAM29, NPTX1, RPL7AP60, PRKAR2B, SMDT1, MIR1228, TRMT1, IGHVII-30-1, AC007663.3, AMN1, C3orf85, ENSG00000276089, ZNRF3, MCM5, AL451127.1, EPHA3, PORCN-DT, AC011498.2, RPP38, ENSG00000234784, ENSG00000283299, AL158817.1, BMX, KBTBD11-AS1,
ZNF142, MTCO2P12, AKAP1-DT, AC008708.1, ENSG00000197536, TEDC1, RBPMS, ENSG00000260018, SH2D3C, ENSG00000279757, AC096745.2, CIRBP, ZNF765, TMEM109-DT, AC108863.2, RPL17P6, LOC105373220, AC091729.2, AP001107.5, MCRIP2, RWDD2B, ZNF816-ZNF321P, RN7SL592P, TAF1, MIATNB,
AL356130.2, UGCG, MT-TD, TRIM23, GOLM1, ENSG00000204403, RNF212B, ZNF18, TAF6, AC026369.2, ZNF683, C1QTNF3, ADCY9, NEURL2, ASTN2, TXNDC2, ENSG00000223822, MIR2114, RHBDD3, ARHGEF10L, AC083880.1, P2RX5, ZPBP, STUM, MIR3976HG,
ENSG00000269139, SPTSSB, PTDSS1, NRIP1, ENSG00000259461, AC147651.3, ADRB1, TUBA1C, MALAT1, MIR4773-1, LRRC73, RSPO4, LINC02285, LINC01538, RAP1GAP2-AS1, LAPTM5, RFX2-AS1, ENSG00000188850, APLN, C12orf75, MMP17, TFAP2A, DENND4C, SH2D1B, ENSG00000259747,
ZNF611, TMC1, AC105046.1, RN7SKP130, MRPS22, ENSG00000264176, RBM22P1, ENSG00000228903, PTP4A2, C1GALT1C1L, RUVBL2, TRAJ50, ESYT2, TRAV13-2, OSGEPL1-AS1, PTGFR, SMTN, ZFP69B, NRXN1-DT, ENSG00000224856, PRR22, PXN-AS1, ENSG00000239405, C5orf22, HLA-F,
CLCN2, ZCCHC8, LINC01524, C12orf60, DBNL, ENSG00000261130, AC005786.2, PIK3CD-AS2, EPHX4, IGLV2-18, IL17RA, HRC, PAX6, PRMT5-DT, GPAM, GGACT, SHISAL2A, SEZ6L2, ZFP37, DSCC1, FMN2, TIMM29, SH3BP4, ZFAND2AP2, ENSG00000215734,
SLC4A8-AS1, ENSG00000254045, AC127002.2, KAT6B, CDC42EP2, ZBED5, AC005339.1, ATP5F1D, ARL14EP, FPGT-TNNI3K, MAD1L1, OCIAD2, AL137804.1, AL096869.3, LOC124904669, ENSG00000227836, NONO, DNAJC3-DT, TCF19, RIN2, MTND3P1, TOMM20, RECQL5, AK3P3, ZNF649,
UBAC1, AC007610.2, TMEM185A, MIR376B, SLC6A12-AS1, DOK3, CBLL1-AS1, BLMH, PDX1, SLEAR, CENPM, LOC107984643, AC079612.2, NLGN4Y-AS1, MYT1L, RCC2-AS1, U2SURP, C12orf75-AS1, CHRAC1, AC084864.1, DLG3, ENSG00000251614, LEMD1-DT, ENSG00000225422, EPB41L3,
FOCAD, CYP2S1, CCDC146, ZNF271P, PITRM1, NANP, AC020922.4, XRCC4, BOLA3, SEMA4C, YWHAG, RNU6-450P, USP43, SERPINB7, JAKMIP2, DTNB, CDC16, NUP58, UBE2E2-DT, TMEM64, MIR1538, ABHD12B, ENSG00000267097, SNW1, CTSB,
HSPA6, AC026740.1, ST3GAL2, ACP7, ZC3HAV1L, CCDC200, ENSG00000196605, ENSG00000276141, IRAK2, TKTL1, MCRS1, LSM2, SNORD1A, PRAF2, ENSG00000237389, GNB4, CINP, HADHB, H1-2, ZNF674, VWA5B2, AP001432.1, ARHGAP1, FAM41C, TRPV5,
ENSG00000256681, SLC46A1, AC087500.2, KRT18P65, PSMG4, SCYL2, KBTBD7, HDAC8, RBP1, FEN1, SMPD4P1, ENSG00000240579, ENSG00000234816, ENSG00000257252, TMEM144, EAF1, SOX18, SNRPE, ANKRD33BP1, ZNF521, ENSG00000224014, SMIM14-DT, CU104787.1, CFLAR-AS1, LTN1,
CYLD, ZNF429, CDH18-AS1, TLCD2, EXOC3L1, DAD1, IFT80, LINC02432, ENSG00000272166, TARBP2, RNU1-134P, C1QTNF1, ENSG00000267179, IGLC5, AL513348.1, MICU2, RAD17, ONECUT2, AC097103.1, ENSG00000228917, DAND5, LINC01353, OR1K1, PHC2, EIF3A,
ENSG00000238110, SMKR1, TRAV14DV4, AC245140.2, RHOH, EFCAB14-AS1, SYNE1, AGPAT4, ARHGAP10, MMADHC, MYG1, GK, ADA, ZNF667-AS1, STAM, FAM163B, ENSG00000271343, AC079949.2, TRAV12-3, SUCLG2-DT, RNVU1-18, YBX1P7, RNU1-63P, DPYD-AS2, EID2B,
HMGB3P4, LRRC37A11P, ITGAM, AGPAT2, DRAM1, ENSG00000224134, KTI12, ENSG00000225795, UBE2J2, AL157834.1, ADAMTS7, BTG2-DT, TMEM161A, SPATA13-AS1, LINC00847, TLR3, GCATP1, RN7SKP57, MFSD12, CHMP5, CHADL, HEXA, IYD, LINC03146, ENSG00000141858,
TYMP, AMIGO1, RPS23P3, CNTNAP3, ENSG00000279107, HTRA2, DYNC2I1, LCNL1, CFAP58-DT, SOX12, WDR45B, JUN, LOC105378482, RAP1A, KCNJ5-AS1, ENSG00000213871, ENSG00000269307, TPSP1, CFAP210, SLC6A15, BTG3-AS1, ZFAND4, RGS11, ENSG00000217078, IFITM10,
OOEP-AS1, MYL12B, RN7SL546P, LINC00886, TWF2, SPATA20, RBBP4, BAIAP2-DT, ENSG00000126861, RNU6-744P, ENSG00000228829, ACTL8, AC008731.1, RALGAPA1P1, UGGT1, ENSG00000229715, SNX24, SNORD86, RNF41, OIP5, AC079305.3, PGAM2, FMNL3, METTL5, ENSG00000259251,
DDX1, LOC124909376, ENSG00000267477, BMP6, CLEC4GP1, AC112721.2, LINC02608, RNA5SP321, ARNT2, FKBP1C, ARL4D, CGB2, CENATAC, BRCA2, NCAPH, STRAP, TSN, OFD1, AP000347.2, TRABD-AS1, TAF5, CFHR3, SSX2IP, WNT7B, PTCRA,
MIR4794, ACAN, LINC01342, SREK1, SNORD84, CCDC71, FABP3, PNO1, ZNF195, HOXA11, UNC5B-AS1, AVPI1, GSK3A, ENSG00000267640, ENSG00000279374, AL358472.3, AC106739.1, ENSG00000228839, MASP1, AL355001.2, AP005328.1, POLR3K, LINC02366, IGHVII-60-1, RETSAT,
CPPED1, IARS2, EXOC6B, AC007570.1, LMX1A, HMOX1, NUDT21, LEAP2, LUCAT1, HLTF, ZNF81, CDK5RAP3P1, AL121809.2, DNAH8, ENSG00000250906, ZNF853, BBS9, ENSG00000258375, ENSG00000250629, SPOCK3, TP53INP1, RASGRP1, RPL21P7, SPNS3, TMEM176A,
ZNF180, WEE2-AS1, GALNT4, AC010632.1, WASHC4, CDH23-AS1, EIF4EBP2, AC007923.1, PHAF1, HOTAIRM1, AC010319.3, ENSG00000220614, AC008060.2, CLASP2, BAZ1A, ZNF704, GCKR, AL135905.1, KDSR, PSMC5, ENSG00000258440, RPS15AP11, RPL21, IGLL1, RNU5E-4P,
UBASH3A, ENSG00000266865, ENSG00000248121, AL161756.1, SLC12A7, TBX4, BICRA-AS2, MIR1208, AIFM2, ANKRD16, ENSG00000279454, ENSG00000227205, THAP1, ENSG00000223479, FIBCD1, LINC01176, AC097724.1, ENSG00000248682, FGF21, GZMA, ARSJ, TXLNB, RGS5, PRMT7, ENSG00000260702,
TMEM121, LINC02423, NAXD, TAF7L, IKZF3, CHAF1A, ENSG00000166848, CLUL1, SERBP1, METTL14-DT, CCS, CREB3, ENSG00000241754, ENSG00000179038, PRR35, CPA3, RPS15AP36, AC051619.7, NEK7, OR52E2, ENSG00000283549, SYNM, GPATCH4, NUDT4, B3GLCT,
LOC100422639, ENSG00000276828, AC019254.1, LINC02843, ENSG00000237352, ENSG00000230731, TMEM161B, ENSG00000255145, NAPRT, LACTB, TOP3A, SIRLNT, CAPN1, BBS1, POLM, CETP, MRPL14, FOXL1, LOC101927702, ENSG00000253232, DDHD2, MRPL40, RFC1, HOXA-AS3, ENSG00000234962,
GRK3-AS1, AL162724.1, CNIH4, AC069213.1, REL-DT, PSMG3, AURKB, LAMC2, FNBP4, CREG1, CIAO1, OSBP, AC090115.1, AP4B1, NBAS, ZNF770, FYB1, BTBD19, SKA2, KHSRP, SLC43A1, TMCO2, ENSG00000278334, NMRK2, RPL10P2,
CTDNEP1, AC134682.1, MIR6729, PTPN9, BTBD8, SNORD58B, SLC16A14, HBP1, ENSG00000255141, TRMT9B, BSDC1, CCDC40, ENSG00000227495, RNU6-796P, ENSG00000232298, SREK1IP1, RNF122, LINC02106, ASPHD1, NFYC, TAB1, RBFOX3, LINC-PINT, PPP4R1, NT5C,
PSMD12, GLRX, RAB5IF, ZFC3H1, UFSP2, LINC01300, NFE2L2, LINC03100, ZSCAN25, FBN1-DT, AC022537.1, LINC02652, ELOVL6, CLEC12B, RAB35, RNU6-82P, MIR9-1, MAS1, RN7SKP238, SMAD9, GNB1, CACYBP, CCDC150, RN7SL833P, ENSG00000254635,
DSN1, ZBTB7C, MYCBP2, ENSG00000255093, AC116036.2, DTNBP1, ENSG00000244723, ENSG00000253172, STAG3L5P, MGST1, RNU6-1262P, PIERCE1, FAM174A-DT, PGGHG, MRPL20-AS1, CD47, SERGEF, RABGAP1L-AS1, MTFR1, DLX2-DT, ILF3, LRP11-AS1, RETREG3, EFEMP1, MIR4527HG,
IGKC, LOC102723701, JMJD8, MAFG, PCBP1, CA14, IGFBP7-AS1, ENSG00000224786, GRINA, H3C13, SHC2, SLC75A1, AC026803.2, MAP1S, TUBA4B, ACOXL, TOM1L1, ENSG00000241990, AC006065.3, ARL15, ALG3, PRLR, ENSG00000248290, ENSG00000176659, TICRR,
BOD1L1, BBOF1, SOX1, CRTC3-AS1, ENSG00000226200, ALKAL1, TGFBRAP1, NCAM2, NENF, IDE, ZNF20, MAPK11, ZNF232, PRKAR1B-AS1, ENSG00000228432, ENSG00000253605, AC093206.1, C4orf17, KLHDC10, PPIEL, CEP83-DT, PRCC, ENSG00000234136, ENSG00000279775, XRRA1,
LRPPRC, TBCA, FNIP2, SLC25A51, AC002558.2, FZD7, LOC105369147, ENSG00000253382, RNF13, PTGR1, ENSG00000248770, WDSUB1, GTF2F1, URB1, FGFR1, ENSG00000236216, NR1I3, ZNF416, RHPN2, KIF23, COCH, TOR1A, ENSG00000261348, ADRB3, MRPL10,
ENSG00000283221, PKNOX2, CDNF, DDHD1-DT, RTL6, ENSG00000255045, DUSP7, RPL11, ARHGAP31, RPL7AP15, RHOD, ACTN4, SKAP1, MLKL, FAM110C, GFI1B, ENSG00000224458, TLE5, VAX2, ENSG00000253118, AC108449.2, IFT74-AS1, KIAA0040, UQCC4, DYNLL1,
TOGARAM2, RALGAPA1, ANAPC5, RNU7-4P, KPNB1, DOC2A, ZNF462, LINC01163, CNTNAP5, AHCYL1, OSM, RNU6-1254P, GPR155, ZWILCH, CTPS1, SYPL1, ATP2A2, PARP15, KDM6B, MIR583, CASP4LP, LINC02623, AC002470.1, LINC02720, ENSG00000233272,
ENSG00000272205, ENSG00000250356, KEAP1, BRD7, LINC01704, DHRS1, OR5AU1, RNU7-200P, AP000944.1, AL357793.1, PHEX, GADD45G, AC023825.2, ENSG00000258457, ANXA6, MIR6777, LINC01600, TDRD9, ENSG00000238066, ENSG00000225402, ISG15, RNF225, PNPLA4, CD5, SNX27,
RN7SL837P, TRIM44, ENSG00000233055, SLC25A6, TP53, GSPT2, RAB11B-AS1, SPP2, AC211433.2, FHIT, ADGRA3, RPL34P11, ENSG00000280363, RPS6KA2, ENPP1, ADD1, ZNF101, DEPDC4, ENSG00000250853, ENSG00000258777, ENSG00000223745, ENSG00000267647, ENSG00000227773, ZNF143, ABHD4,
RPL34P22, ENSG00000281501, LINC00570, RNU6-1055P, EFCAB11, CEP104, PERP, HMGB1, NAT10, HDAC4, ITGB2, PLAGL1, AC022893.3, VMA12, ENSG00000214439, ENSG00000279799, ENSG00000268858, CAMK2D, AP000317.1, PMS2P3, ENSG00000264187, ATP6V1E1, BICD1, ENSG00000258300, TRPM4,
MCM3, AP000936.1, MTCYBP14, AC128687.2, MBNL3, MAP2K1, ENSG00000279565, ICA1L, DLGAP2-AS1, IGHV4-39, GABRG1, SNORD1C, IFT43, KIF11, ENSG00000279852, C18orf63, C18orf54, CARD19, NCOA2, LINC01943, SACK1G, BNIP1, MKRN2, VASN, PNPLA6,
ENSG00000213234, MIR3178, BCRP2, AP000943.1, NBR1, ENSG00000270299, PLEK2, EDNRB, KDM4B, GALNT10, PHOSPHO1, SDCBP2, RIOK3, BHLHE41, SLC38A4-AS1, AL162412.1, ARPP19, HERPUD2-AS1, CCT6B, IGFL1, KDM6A, VMA22, FAM30A, MTND1P21, CA7,
RPL34P5, OR5M12P, TAF1D, SCRN3, HELQ, AURKAIP1, KITLG, RNU6-103P, KANSL1L, GGT7, ZFYVE1, CRLF2, GSTO2, ZNF280C, RTN4RL1-AS1, IDO1, AC006157.1, MIR3190, OAZ3, LRRC8D, FLNC, RNA5SP328, ENSG00000253819, ATP10D, CD8A,
HEATR4, ENSG00000227543, LOC100288637, DESI1, ENSG00000255339, AMY2B, TMEM147-AS1, MIR4278, USP34-DT, MEPCE, HAUS5, TTLL1, ARHGAP5, DHTKD1, CPNE4, RPS19, COL27A1, AL158163.1, MBOAT4, HAUS2, HSPB2-C11orf52, CENPS, USP45, CPN2, CCNE1,
SUPT7L, AC011595.2, TBC1D10A, RNU6-132P, AKR7A2, TNFSF18, FBXO22, AL591895.1, BIRC6, AL031710.2, CYCS, ENSG00000205579, CYB561A3, ENSG00000229989, EXT1, RNU6-775P, ANKRD54, GHR, ENSG00000240535, SMG9, RNA5SP332, CEMIP2, CCDC63, ENSG00000237276, KRI1,
ZNF599, MIR4777, MT-TM, VPS72, UBA1, NABP1, PCDHGA8, PCDH9, ENSG00000269032, SAMSN1-AS1, HBG2, RNU7-60P, AVPR1A, CYS1, ENSG00000213755, MIR4449, FAM199X, IL33, NCOA4, AHCY, ENSG00000273677, AC087190.2, ENSG00000223935, BMP2, CDK5R1,
RPL6, AC092468.1, YIF1B, AP000786.1, OXNAD1, H2BC15, RN7SL42P, LOC124900410, RN7SL418P, CALM1, SNORA51, FLJ40288, CIMAP1C, PIGA, FADS2, ENSG00000260411, NIPAL4, NUDT17, ADGRA3P1, CCR4, ENSG00000231294, AC091053.1, ENSG00000254952, TMEM63C, RN7SL542P,
SYT3, KCNJ2-AS1, UFD1, SKIC3, PRPF40B, SMTNL1, ENSG00000254225, STON2, TAF7, LOC102723971, RHPN1, SSBP3, ENSG00000246898, PREX2, RNU6-1046P, SH3BGRL2, PFKFB3-AS1, MAP2K4, LRRC75A, HCG15, BCAN, MIR7-3, CENPE, EFCAB13, PDE8A,
MYL11, RASAL2, GAB3, PRPF31, COX7A2, ENSG00000273908, MID1, AL138957.1, RNU6-229P, AP1S3, AC087752.4, AC100863.1, NTRAS, DOCK7-DT, ENSG00000260526, PPP2R3B, GSTP1, ENSG00000263300, ENSG00000234964, VKORC1L1, POLR3H, SMIM47, ENSG00000215237, OBI1, HOXD8,
CCNYL2, HMGA1, ATF6B, AC009950.1, SLC23A3, AFF2, ENSG00000280420, RNA5SP55, RAP1GAP, ENSG00000234494, ENSG00000224078, BCKDHA, ATP1B3, PSMD7-DT, ENSG00000265041, CASP8, RPS6KB2, PTX3, ATG4A, AC137590.2, PPIG, MYCL, C1orf105, EIF3E, SEPTIN12,
CDH15, BBS7, ENSG00000272741, SNX6, AREG, PPP4R4, SNHG8, ENSG00000240350, RPL5P2, ENSG00000276412, COA3, ENSG00000268400, EML5, PPAN, ENSG00000238199, ENSG00000251396, NAA30, ENSG00000250979, GPR176-DT, AC007036.3, LINC02328, ENSG00000279086, ENSG00000244286, PRTN3, CSNK1A1,
AC099794.1, SRSF5, RNU6-80P, N4BP2, MAFG-AS1, SLC61A1, RAD9A, ENSG00000263326, WNT5B, AL022323.3, ENSG00000262898, RNF224, ENSG00000277599, ELOF1, RNU6-2, NFIL3, RPL26P22, DIS3L-AS1, MYADM, MYBBP1A, TRIM67, AC091564.2, AC011474.2, ALDH1A2, THOC6,
PTPRJ, SAP30, IRF2BPL, HMGCR, ENSG00000274562, GALNT15, PRPF18, LOC101927018, SCEL, LEPROTL1, GLOD5, SLC10A5P1, COL15A1, RBFOX2, ENSG00000243276, SAPCD2P4, DNAJB2, RNU6-169P, CDK10, IL5RA, ENSG00000239528, TNPO3, TYW5, LRRC78P, SEPTIN7-DT,
MOB4, RN7SL279P, LCMT1-AS1, AL031056.2, LINC02920, MYL5, ENSG00000235422, KLF5, MRGPRX2, SAYSD1, BSCL2, TIMM23, HSPA2-AS1, ENSG00000268163, POLL, C1GALT1C1, VTRNA1-1, FSTL5, AC105219.2, ENSG00000260223, GALNS, LYNX1, LOC101928516, ZNF487, KCNC3,
PIGL, EPB41L1, ENSG00000283529, SNRPD3, ENSG00000273341, ENSG00000243193, ENSG00000274547, TBC1D4, C1QC, LINC03011, ENSG00000187695, MIR875, ENSG00000255585, ENSG00000267745, LINC02613, RECQL4, GSK3B-DT, IAPP, TOLLIP, ETFB, EDEM1, CAMK4, ENSG00000237074, CNR1, PKD1-AS1,
AC090948.3, BZW1-AS1, ENSG00000224187, KC877392.1, H2AJ, PGAP1, ENSG00000223920, CCDC126, ENSG00000268140, ENSG00000258256, AC004803.1, LINC01012, ENSG00000233318, ENSG00000260992, ENSG00000272508, CPSF1, TES, REM2, FKBP9P1, AC104389.2, DLGAP1, SCRN2, ENSG00000264914, AC231533.1, THYN1,
GNA11, MAMDC4, EN2, ZFP1, TLR4, WT1, PCDH12, ENSG00000237053, FBXO9, ENSG00000246889, LOC105369187, ING2-DT, BMP2K-DT, EIF4BP2, RBM33, TCOF1, FGF23, CCDC144CP, ETV3, ZNF321P, GARRE1, NEDD4, NAV2-AS5, RPL15P4, ENTPD8,
IFRD1, AP000894.4, SPTAN1, ENSG00000254914, TSR3, ST20, RFC5, SMIM35, OSER1, PSMD14, ACTC1, SLC45A3, DAO, ZEB2, ZNF738, CPVL, ENSG00000262583, ACLY, TP53I11, AC093620.1, TDRP, SS18L2, TUBB, MIR638, ENSG00000277694,
SNORC, LPIN1, ENSG00000269082, CASP9, CTC1, KCNQ5, NFU1, APPL2, AC068675.1, MXI1, AL021578.1, SNRPN, CR2, AL049552.1, AP001120.1, ARL8BP1, AIP, FRG1-DT, MROH5, TBC1D19, CIDEB, SNX25, PPP2R5D, AC098820.3, ENSG00000263237,
RINL, ELOA-AS1, WASF2, RNU6-1160P, H4C6, MIR218-2, ZNF189, C5orf15, ENSG00000268564, C19orf44, TMTC2, AGBL2, LINC01362, ENSG00000237234, GFER, LRRC37B, MGAT4B, TMUB1, CLDN19, SULT1C2, RNA5SP178, RN7SKP98, ENSG00000280247, ENSG00000236779, HBAP1,
OR2AE1, RHBDD1, FTO, BSX, TRIM9, AC090527.3, HCG9, AC005480.1, TMEM116, ENSG00000263884, SSH2, CDCA3, LINC01778, SNORD15B, TMEM243, AC090739.1, ENSG00000283010, ERCC5, TBL3, SPTSSA, DNLZ, PSMA5, ING5, TMEM86A, ENSG00000230091,
HEATR1, ENSG00000197376, CWC25, MIR642A, PWAR1, RPL17P41, PDGFB, MYOCOS, GMEB2, MTTP, SCNN1B, CYTOR, DIMT1P1, CLRN3, ENSG00000260584, ENSG00000182347, AC034102.4, AC123595.1, FAM171A2, H2AC13, GRAP2, FGFBP3-AS1, CA5A, DENND10, ATF7IP2,
RNA5SP250, ZNF513, RAB11FIP2, MAK, ODC1, CCDC85A, ENSG00000259515, TTC39C, HSD17B4, AL136172.1, ENSG00000229814, EZH2, GAPLINC, EXOC3L2, XKR5, TRHDE, LINC01806, TMEM14C, RPL41, AL390860.1, POLA2, ENSG00000252139, ENSG00000271430, RNF25, ENSG00000244265,
AC020978.4, GTSF1, ISLR2, AC090559.2, ATRX, CCT6P1, LOC100652967, RN7SKP134, HBE1, ENSG00000253666, SERPINB2, IGHV3-64, KCTD19, COIL, MIR3613, RASA3, RPL36AP51, PAFAH2, MIDEAS, LOC100288001, ENSG00000224372, ENSG00000213946, OLMALINC, C1QBP, THG1L,
SLCO6A1, RPS17P12, SLC4A1, BORCS7, MAFTRR, CEP95, ENSG00000237854, POC1A, NCKIPSD, ARMC3, ENSG00000261458, ENSG00000258657, SNORA24B, ENSG00000202344, NSMF, RPL7P30, RPL13P5, DUSP11, EPHA8, AKAP6, ATAD2, LOC124904986, SLC35E4, ARHGAP8, TXK,
KLK13, HDAC7, MIR6775, ENSG00000237027, AL160291.1, AC098934.4, COA6-AS1, MANEA, ENSG00000251431, LRRIQ4, IL3, PLPP1, RN7SKP190, ENSG00000228791, ENSG00000258658, PROZ, USP20, LPAR1, RAPGEF2, SLC30A3, OAZ2, SGCA, DHRS3, AC008676.1, RBM39,
GRWD1, SLC4A9, ANO6, SRD5A3, DOC2B, ENSG00000271727, DDX18P2, EIF4EBP1, MIR7976, AC093503.2, LINC01779, RPL17P5, SENP5, Y_RNA, IQCH, ENSG00000232690, AP003419.2, LOC102723305, ENSG00000235189, AC113608.2, ZDHHC14, GASK1B-AS1, STPG4, H3P36, AC002480.4,
BTN2A1, PEAR1, LINC01267, LINC02764, ENSG00000237158, THSD4, RMC1, LOC105373223, AC106795.5, SNRPF-DT, MIR4674, CCSER2, RPL23AP77, LINC00583, DNPEP-AS1, AC073864.1, PGM5, DACT1, ERN1, PCLAF, SENP3, ALG9, PRPF40A, CETN1, TMEM129,
ZNF514, PCYT1B, POLR3A, ATXN7L2, DYM-AS1, ENSG00000228437, ENSG00000272772, ASPG, DHRS7B, TMEM141, MLF2, MALRD1-AS1, MAGI1-IT1, CPED1, ENSG00000277035, MAOA, RAB15, AC010729.2, TULP2, ADCYAP1R1, LINC02863, ADCY3, ENSG00000226085, KLF4P1, ADORA2A,
ZNF808, GCA, IGF1R, RHOV, DDX21, ULK4, NAA60, PLEKHM1P1, ENSG00000237828, HBB, BOLA2P3, EXOSC7, SMC5, CAPN5, CLCF1, ENSG00000225880, ENSG00000223976, MIR4276, KPNB1-DT, ASTILCS, GALR1, WDR38, CTXN1, ITPA, AL359382.1,
ENSG00000267881, ENSG00000280893, CDK11B, TLN1, RPL21P52, RNU1-42P, TBR1, CCDC7, AC107294.1, CARMIL3, LINC01818, CHODL, AC084398.2, CCDC66, RASSF1, MRGPRG-AS1, COG4, RAD51, GMFB, LINC03064, MRM1, TRAPPC3, PSD3, ALOX12B, DPY19L1,
ENSG00000242337, AATBC, AC103719.1, AC008735.2, DIS3L, TTC31, PKDCC, ADA2, ENSG00000272619, PGAP2, OR11L1, MOV10, GMNN, MPP4, PTK7, TIPIN, PLK4, ENSG00000267452, LINC01072, SNCA-AS1, LOC388282, AFF1, CFP, LSM14A, C8orf44,
KCNK10, SCG3, ENSG00000263709, MIR6754, UBB, GAL3ST1, PUSL1, KMT2E, RIMBP3, AL158151.3, DHRS9, LOC105373876, CRAMP1, GART, RAPGEF4-AS1, PDHX, PIEZO2, NCK2, EIF6, HAUS6, AC132938.2, UST, BAK1, AC112236.2, SLC9B1,
NUAK2, SPG21, ARHGAP24, PLCL2, PTAFR, PPP4R3B, ENSG00000229442, ENSG00000256879, GATA5, ZNF613, RTBDN-AS1, PRRC1, ABCB10, MUC6, ENSG00000186301, ENSG00000251015, PKP2, ENSG00000213770, MBD1, ENSG00000255921, ENSG00000261416, IVD, RNF7, LINC00485, AC093849.1,
ENSG00000249572, AC007014.1, AP001469.3, ADGRV1, NDUFB8P1, LINC02458, MYO1H, MDFIC, SLC9A7, DPPA2P1, C1orf159, ENSG00000273595, HNRNPKP2, ARHGAP25, RC3H1, ZNF436-AS1, LAIR2, QDPR, AC018680.1, ORC6, LINC02033, RLF, ENSG00000224680, ENSG00000228015, PCNX1,
CXCL14, ASAP1, POPDC1, SARAF, C1QTNF7, ENSG00000256540, ITGA9, RNA5SP290, SHOC2, PRELID2, TNRC6C-AS1, RPS2P36, ENSG00000271418, NUB1, AC103843.1, ENSG00000231952, GPD1, C10orf88B, DYRK2, RPAP3, MIR4289, CASP6, CRK, CD22, MESD,
PIK3C2A, ENSG00000280303, ELP2, ENSG00000267678, E2F7, RRAD, PHF5AP4, LINC01844, AP003392.4, DMWD, DOCK8, ENSG00000233730, NAGS, IFT74, RNF43, TMEM145, MSANTD1, KCNJ2, IMPA1, SNORD59A, ENSG00000202360, MAFA, ENSG00000270385, ALKBH6, ZNF385D,
MIR4309, IGHV3-57, ATP6V1FP1, CSF1, ENSG00000255547, IKZF1, ENSG00000200379, IER3, DENND6A, ERMN, ENSG00000228330, ENSG00000279587, HINFP, ENSG00000237021, CA9, RNF216-IT1, DNAJC11, APOLD1, MCOLN3, SLC7A5, CFAP73, ERGIC2, ZFX-AS1, CYP4F36P, LRRC42
